Set: Hepatitis C virus subtype 3i full_polyprotein 1..3021
Species: Homo sapiens
Database: Enrichr library Virus-Host PPI P-HIPSTer 2020
Set type: human proteins that interact, or are predicted to interact, with a virus or viral protein
Resource: http://phipster.org/

Genes (49):
APP, ATM, B2M, BAG3, BRCA1, CDK2, CSNK2A1, CTLA4, CTNNB1, CUL1, DDX3X, DHX9, EGFR, ELAVL1, EP300, ESR1, FN1, GRB2, GSK3B, HSP90AA1, HSP90AB1, HSPA5, HSPA8, IGSF9, ITGA4,
NPM1, PABPC1, PAICS, PHKG2, RAD23B, SFN, SPTAN1, SRPK2, STAT1, STAT3, SUMO2, TERF1, TERF2, TP53, TRGV3, UBD, VCAM1, VCP, YWHAB, YWHAE, YWHAG, YWHAH, YWHAQ, YWHAZ
